GO term: stress fiber assembly
Species: Canis lupus familiaris
Database: Gene Ontology annotations
Description: The aggregation, arrangement and bonding together of a set of components to form a stress fiber. A stress fiber is a contractile actin filament bundle that consists of short actin filaments with alternating polarity.
Identifier: GO:0043149
Parent terms: is a contractile actin filament bundle assembly; is a actomyosin structure organization
Aspect: biological process
Evidence codes: IBA biological aspect of ancestor; IEA electronic annotation; ISS sequence or structural similarity

Genes annotated directly (5):
- FAM171A1 (family with sequence similarity 171 member A1): involved in, IBA; IEA
- RHOA (ras homolog family member A): involved in, ISS; IBA
- A0A8I3N4J8: involved in, IBA
- PHACTR1 (phosphatase and actin regulator 1): involved in, IBA; IEA
- ITGB5 (integrin subunit beta 5): involved in, IBA; IEA

Genes annotated directly: involved in, IEA (4):
- FHDC1 (FH2 domain containing 1)
- KCTD13 (potassium channel tetramerization domain containing 13)
- LUZP1 (leucine zipper protein 1)
- ZYX (zyxin)
